PMC2932691-pgen.1001090.s005.xls-del1143-Table S3C Deleted Genes In HCC1143 Cells Of Which The Protein Levels Are Either Two-Fold Up Or Down-Regulated
Homo sapiens, Enrichr library Rummagene signatures

Study: PMC2932691
Set type: gene sets mined from supplementary tables of open-access papers
Resource: https://rummagene.com/

Labelled up (24):
- ACOT9 (acyl-CoA thioesterase 9)
- CASK (calcium/calmodulin dependent serine protein kinase)
- CD99 (CD99 molecule (Xg blood group))
- CKS1B (CDC28 protein kinase regulatory subunit 1B)
- DMD (dystrophin)
- DYNLT3 (dynein light chain Tctex-type 3)
- EBP (EBP cholestenol delta-isomerase)
- FAM3C (FAM3 metabolism regulating signaling molecule C)
- IMPDH1 (inosine monophosphate dehydrogenase 1)
- MED14 (mediator complex subunit 14)
- METTL1 (methyltransferase 1, tRNA methylguanosine)
- MID1IP1 (MID1 interacting protein 1)
- NOMO1 (NODAL modulator 1)
- NOMO2 (NODAL modulator 2)
- NOMO3 (NODAL modulator 3)
- PBRM1 (polybromo 1)
- PDK3 (pyruvate dehydrogenase kinase 3)
- PIR (pirin)
- RAB9A (RAB9A, member RAS oncogene family)
- RANBP1 (RAN binding protein 1)
- TBL1X (transducin beta like 1 X-linked)
- TBL1Y (transducin beta like 1 Y-linked)
- VPS26B (VPS26 retromer complex component B)
- WASF2 (WASP family member 2)
